# ubiquitin ligase activator activity

Organism: Dictyostelium discoideum
Source: Gene Ontology annotations
Aspect: molecular function
Evidence codes: IBA biological aspect of ancestor

Binds to and increases the activity of a ubiquitin ligase.

Genes annotated directly (3):
- cdc20 (WD40 repeat-containing protein): enables, IBA
- cdh1 (WD40 repeat-containing protein): enables, IBA
- pex12 (RING zinc finger-containing protein): enables, IBA

Identifier: GO:1990757
Parent terms: is a ubiquitin-protein transferase activator activity
